Gene set: PMBL 9P24 GT GCB
Species: Homo sapiens
Database: SignatureDB (Staudt laboratory)

Genes (505):
ADA, ADCY3, ADO, ADORA3, AFAP1-AS1, AK3, PALM2AKAP2, AKAP5, ALAD, ALG2, ALOX12P2, ALPK2, ANKRD45, ANO10, ANO3, APOL1, APOL6, ARHGAP31, ARHGEF26, ARID5A, ARPC5L, ARSD, ATF5, ATP2C1, ATP6V0E1, AUH, B3GNT5, B4GALT4, BATF3, BCAS1, BMP2K, BRAP, MPC1, BST2, VSTM4, KCNJ5-AS1, MYRF, BACC1, SMG9, INAVA, SZRD1, C21orf91, PTRHD1, C5AR1, C6orf120, PXDC1, TRIQK, DMAC1, RPP25L, PLGRKT, QNG1, CA12, CACNA1D, CACNA1E, CADPS2, CALM3, CAST, CCDC107, CCDC28B, GPATCH11, CCL17, CCL22, CCR7, CD164, CD200, CD274, CD40, CD80, CD93, CDC37L1, CDH13, CDKN1A, CFLAR, CHD2, CHDH, CHMP5, CHST7, CLIC2, CLIP1, CLIP2, CLTA, CNTNAP4, COL9A2, COLEC11, CORO1C, CPA6, CPEB2, CPEB4, CR1L, CREB3, CRIPT, CRTAP, CSTF2, CT45A1, CTNNA2, CTNS, CTTN, CTTNBP2NL, CYSLTR1, DDX60, DENND3, DENND4A, DEXI, DGKD, DNAH8, DNAJA1, DNAJB5, DNAJB6, DNAJC5B, DOCK10, DYNLT1, EDF1, EFEMP1, EGFL6, EGFR, EHD4, EHMT1, EIF2AK2, ELAVL2, ELL2, EMILIN2, ADGRE1, ENTPD1, EPB41L4B, EPHB1, EPSTI1, ERC2, ERMP1, ERO1B, ERP44, EXOSC3, FABP6, FAM171B, TVP23A, TVP23B, WASHC2C, DIPK1A, FARP2, FAS, FBP2, FCER2, FGF14, FGF2, FGFR1, FLNA, FLNB, FNBP1, FRK, FRY, FSCN1, FSD1L, POFUT3, GABRA5, GAP43, GBP1, GCSAM, GFPT1, GGT1, GGT2P, GGTLC1, GLB1, GLRX, GLS, GNAS, GPR137B, GPR183, GRIP1, HAPLN3, HAUS6, HDGFL3, HEATR5B, HELB, HERC6, HERPUD1, HOMER2, HOPX, HSP90B1, HSPA12B, HSPB1, HTRA2, IFI27, IFI35, IFI44, IFI44L, IFI6, IFIH1, IFIT1, IFIT2, IFIT3, IFT74, IGSF22, IGSF3, IKBKE, IL13RA1, IL15, IL17RB, IL4I1, INHBE, IRF2BP2, IRF4, IRF7, ISCU, ISG15, ISL1, JAK2, JPH4, KCNK9, KCNMA1, KCNMB1, KCNN2, KCNN4, KDM2B, KDM6A, RIC1, JCAD, BRD10, KIF1B, KL, KLF11, KLHL9, PPP1R21, KRT5, KYNU, LAMA2, LAMB1, LAMP2, LAP3, LCMT1, LGALS9, LHFPL3, LHX2, LIMA1, LIMS1, LOC100129034, LOC100132891, LOC100422737, LOC100506342, LOC152225, LOC253264, TMEM132D-AS1, LOC284837, LOC339751, LOC387895, MIR9-2HG, LOC728175, LOC728392, LOC730101, LRIG3, LRP4, LRRK1, LRRK2, LY75, MACF1, MACROD2, MAGEB2, MAL, MALT1, MAN2A1, MAP4, MED27, MEI1, MEIS1, METTL21A, VCPKMT, MFSD2A, MGLL, MGST3, MIR155HG, MLPH, MMEL1, MOB1A, MOB3C, MRPL50, MS4A12, MST1R, MUC16, MVP, MX1, MYCL, MYH6, MYO1D, NAAA, NBN, NCF2, LINC00158, LINC00173, C21orf91-OT1, NDST4, NECAP2, NET1, NFE2L3, NFIL3, NFKB2, NFKBIZ, NFX1, NPR2, NR2F2, NRIP1, NRN1, NT5DC1, NTN1, NTPCR, NUAK1, NUDT2, NUDT4, NUP62, NXN, OAS1, OAS2, OAS3, NABP1, OLFML2A, P4HA2, PAOX, PARP9, PAX6, PDCD1LG2, PDGFRA, PDIA6, PDXK, JADE3, PHLDA2, PKHD1, PLAA, PLOD1, PLXNC1, PML, POU5F1, PLPP5, PLPP6, PPFIBP2, PPP1R14A, PRAME, PRR5-ARHGAP8, PRRT3, PSIP1, PTGIR, PTGS1, PTPN3, PTPRG, PTPRM, QSOX1, RAB31, RAB29, RAD23B, RAMP1, RANBP6, RAP1A, RAPH1, RASGRF2, RBPJ, RCL1, RCN1, RFFL, RFPL3S, RFX2, RGS3, RGS9, RHEBL1, RHOF, RHOQ, RHOXF1, RIN2, RIPK2, RNF19A, RNGTT, RPS27L, RRAGA, RRAGD, RSPH14, RWDD2A, RXRA, SAMD9L, SAMSN1, SAR1B, SDCCAG8, SEC11C, SEC23B, SEC61B, SECISBP2L, SEL1L, SEMA4C, SEMA6A, SEPSECS, SEPTIN3, SERP1, SERPINB10, SERPINB8, SFT2D1, SIPA1L1, SLAMF1, SLC12A3, SLC15A4, SLC31A1, SLC37A3, SLC38A2, SLC39A11, SLC7A7, SLC9A7, SLCO5A1, SLIT2, SMAD1, SMARCA2, SMU1, SNAPC3, SNX11, SNX29, SNX7, SNX8, SPARCL1, SPINT2, SRGAP2, SRI, SSR3, SSTR2, ST3GAL5, ST8SIA4, STAT1, STAT2, STK35, STX12, SUB1, SUSD2, SYNPO, TACC2, TANC1, TARS1, TATDN3, TAX1BP3, TCTN1, TDRD7, TEAD1, TET3, TEX14, TFPI2, TLE4, TLR7, TMCC3, TMEM120A, TMEM132B, TMEM45A, MACO1, TMOD1, TNFAIP3, TNFAIP6, TNFRSF14, TNFRSF17, TNFRSF8, TNFSF4, TOX2, TPCN2, TPM4, TPRG1, TRAF1, TRAFD1, TREM1, TREML2, TRIM16, TRIM69, TRIO, TRPM4, TTC28, TTC39A, TTPAL, TXN, U2AF1L4, UBAP2, UBE2J1, UBE2L6, UBQLN1, UGT2B15, UGT2B17, UGT2B28, UHRF2, UNC13B, UNC13C, USP18, VASH2, VCP, VRK2, VSTM2L, WARS1, WDR25, WDR44, CFAP251, WHAMM, WNT5A, WNT5B, XAF1, XBP1, ATP23, YES1, YIPF4, ZBTB33, ZBTB38, ZBTB43, ZBTB8A, ZDHHC21, ZFAND5, ZHX3, ZNF267, ZNF275, ZNF281, ZNF503, ZNFX1
